Cell type: Astrocyte, Spleen
Species: Mus musculus
Database: CellMarker 2.0
Cell Ontology: CL:0000127
Papers: Rescue of maternal immune activation-induced behavioral abnormalities in adult mouse offspring by pathogen-activated maternal T reg cells. Nature neuroscience 2021 (PMID 33859437)
Tissue: Spleen
Condition: normal

Marker genes (1):
- Gfap (glial fibrillary acidic protein): experiment (PMID 33859437)
